body twisted
Caenorhabditis elegans, WormBase phenotype annotations

Any portion of the animal, between the head and the tail, appears distorted, usually due to uncharacteristic winding.

Identifier: WBPhenotype:0001295
Parent terms: is a body morphology variant

Genes whose perturbation gives this phenotype (1):
- klp-20 (Kinesin-like protein klp-20): (allele) WBPaper00000031
